PMC8099847-428 2020 2971 MOESM2 ESM.docx-0-ABL1 ABL1
Homo sapiens, Enrichr library Rummagene kinases

Study: PMC8099847
Set type: gene sets mined from supplementary tables of open-access papers
Resource: https://rummagene.com/

Genes (13):
CCNE1, BRCA1, BRAF, ATR, ARAF, AR, BCL6, ATM, BRD4, CCND1, ALK, APC, BRCA2
